pyridoxal 5'-phosphate catabolic process
Sus scrofa, Gene Ontology annotations

The chemical reactions and pathways resulting in the breakdown of pyridoxal phosphate, pyridoxal phosphorylated at the hydroxymethyl group of C-5, the active form of vitamin B6.

Identifier: GO:0032361
Parent terms: is a vitamin B6 catabolic process; is a pyridoxal 5'-phosphate metabolic process; is a aldehyde catabolic process; is a organophosphate catabolic process
Aspect: biological process
Evidence codes: IEA electronic annotation

Genes annotated directly (1):
- PDXP (pyridoxal phosphatase): involved in, IEA
